# metal ion transmembrane transporter activity

Organism: Caenorhabditis elegans
Source: Gene Ontology annotations
Aspect: molecular function
Evidence codes: IEA electronic annotation

Enables the transfer of metal ions from one side of a membrane to the other.

Genes annotated directly: enables, IEA (18):
smf-1 smf-2 smf-3 Y54F10AL.1 zipt-1 zipt-11 zipt-13 zipt-15 zipt-16 zipt-17 zipt-2.1 zipt-2.2 zipt-2.3 zipt-2.4 zipt-3 zipt-7.1 zipt-7.2 zipt-9

Further genes annotated to more specific terms (219):
twk-7, twk-3, asic-1, twk-31, exp-2, Y58A7A.1, eat-6, shk-1, ncx-10, K12C11.3, twk-13, nkcc-1, snf-7, pitr-6, twk-43, unc-105, snf-12, irk-1, catp-4, egas-1, kqt-2, pkd-2, mec-10, fpn-1.1, acd-3,
twk-35, twk-26, nhx-9, ncx-3, snf-1, kcnl-4, irk-2, irk-3, twk-25, twk-23, tmc-1, tag-180, F56F4.3, dat-1, twk-46, twk-4, shw-1, K11H12.8, ocr-1, pmr-1, twk-18, ccb-1, twk-44, twk-42, asic-2,
spe-41, F27C1.2, twk-8, pitr-4, glt-1, K12C11.7, del-7, slc-25A37, kcnl-1, shl-1, degt-1, ncx-7, slc-28.2, ocr-4, del-8, acd-4, K12C11.6, twk-28, nipa-1, mcu-1, twk-47, egl-19, twk-49, snf-2, ncx-2,
unc-103, snf-3, Y42H9AR.2, kcnl-3, ccb-2, tric-1B.2, nac-1, ocr-2, egas-3, egl-23, slc-28.1, nhx-1, twk-36, twk-10, F58G6.7, unc-36, pitr-2, unc-58, tric-1B.1, acd-5, twk-14, twk-33, ncx-8, slo-2, snf-5,
T04B8.5, twk-37, twk-6, twk-12, abts-1, mca-3, cho-1, chca-1, itr-1, C09E8.1, kcc-2, lov-1, glt-5, twk-5, cdf-2, mca-1, del-4, trp-1, pitr-3, del-10, F22B5.10, tag-120, kcnl-2, slc-30A5, del-3,
delm-1, snf-9, stg-1, egas-4, cat-1, kvs-3, glt-6, kvs-1, clhm-1, kvs-2, M02D8.3, del-9, twk-30, twk-11, D1007.15, ZK563.2, nac-3, F58G6.3, glt-4, twk-45, egas-2, acd-2, ocr-3, F31E8.4, kcc-1,
twk-34, twk-32, F10E7.9, pitr-1, twk-2, twk-39, kvs-5, del-6, snf-6, unc-8, twk-24, trp-2, egl-36, tmbi-4, sup-9, deg-1, kqt-1, nhx-6, twk-9, snf-10, del-5, acd-1, ncx-5, B0310.1, xbx-6,
B0303.11, egl-2, degl-2, del-1, slo-1, cdf-1, mca-2, delm-2, nhx-2, ncx-4, twk-1, fpn-1.2, twk-21, flr-1, nhx-5, unc-2, kqt-3, trp-4, ncx-6, mec-4, shw-3, orai-1, sca-1, twk-48, twk-29,
twk-16, degl-1, twk-40, glt-3, twk-22, unc-68, tax-4, kvs-4, snf-11, pbo-4, nhx-3, pitr-5, glt-7, eat-4, ncx-9, ttm-1, kcc-3, mod-5, hmt-1

Identifier: GO:0046873
Parent terms: is a monoatomic cation transmembrane transporter activity
Child terms with annotated genes: potassium ion transmembrane transporter activity (93); sodium ion transmembrane transporter activity (88); calcium ion transmembrane transporter activity (43); magnesium ion transmembrane transporter activity (2); transition metal ion transmembrane transporter activity (35); metal cation:monoatomic cation antiporter activity (17)
